# paraganglion of Zuckerkandl

Organism: Mus musculus
Source: Alliance of Genome Resources curated wild-type expression
Aspect: anatomical structure

Genes expressed here (4):
- Ano3 (anoctamin 3): (TS22, RNA in situ) PMID:18729231
- Dixdc1 (DIX domain containing 1): (TS22, RNA in situ) PMID:16378754
- Epas1 (endothelial PAS domain protein 1): (TS23, knock-in reporter) PMID:9808618
- Tub (TUB bipartite transcription factor): (TS23, RNA in situ) PMID:9700199

Identifier: EMAPA:18223
Parent terms: is a autonomic ganglion
